Gene list: response to thyroid hormone
Species: Homo sapiens
Database: Harmonizome dataset GO Biological Process Annotations 2025
Description: A change in state or activity of a cell or an organism (in terms of movement, secretion, enzyme production, gene expression, etc.) as a result of a thyroid hormone stimulus. (Gene Ontology, GO_0097066)
Link: http://amigo.geneontology.org/amigo/term/GO:0097066
Set type: biological process
Association: gene-biological process associations from curated gene annotations
Measurement: association by literature curation

Genes (9):
- MBD4 (methyl-CpG binding domain 4, DNA glycosylase)
- CTSB (cathepsin B)
- CTSH (cathepsin H)
- CTSS (cathepsin S)
- RDX (radixin)
- THRB (thyroid hormone receptor beta)
- BRD8 (bromodomain containing 8)
- HPN (hepsin)
- CTSL (cathepsin L)
